ZNF674 (zinc finger protein 674)
Homo sapiens, ChEA3 tissue library, ovary

Content: genes co-expressed with the factor in samples of this tissue

Co-expressed genes (300):
ZNF554, ABHD1, CFAP74, SLC9A4, SSTR2, SLC4A5, AC110926.4, METTL2B, SLC35E3, LRRC57, MORC4, ZBTB8A, CTD-2521M24.4, TMEM213, LRTOMT, ADAMTS4, TMEM212, SCIMP, HLA-V, FAM221A, OR7E94P, ASB11, OR7D2, C4orf36, AC008072.1,
CDKL5, AL353898.1, REXO1L1P, MED18, RHBG, HNRNPA1P54, SLC25A16, AL023806.1, GABPB2, TOGARAM2, ZNF347, CYSLTR1, RP11-44M6.3, CACNA1A, MTO1, ZC3H11D, TRIM22, CCDC122, ALG11, THAP6, WDPCP, ZNF445, IZUMO2, ZNF101, RP11-266I3.1,
ZNF8, KLRD1, ZBTB25, AC016712.1, AGO2, PIPSL, ZNF527, NOPCHAP1, PRKN, AP4S1, ZNF26, HAP1, GTF2IRD2B, RP11-390M11.1, NUPR1, ASTN2, PEX26, RAD51D, FAM177A1, SEPTIN7P2, TMEM192, HELB, ASB3, CTRC, CYP3A5,
TRIM72, FBXO15, SAG, MTRFR, SCAND2P, DRAXIN, SZT2, ASPA, FRK, ZBTB3, MIPOL1, TBC1D8B, RP1L1, NEGR1, LRIG2, DLEU1, SLC25A45, KYNU, CFAP69, CFAP97D1, MKRN5P, NADSYN1, MAB21L3, MPV17L, RPAP2,
POU2AF1, FRRS1L, GNRHR2, MMP12, ZNF891, ALG14, ZNF665, DUOX1, SULT1B1, CFAP54, SLC38A6, RASEF, CA5A, NEDD4, PCDHA4, CHST5, ATP9B, SLC37A2, FAM241A, LRMDA, ZNF471, ZNF490, SPRYD4, ZNF383, RILPL2,
BLOC1S6, VWA5B1, ZKSCAN3, TMEM45A, MYLK3, RP11-176H8.1, RP11-307A17.2, ZSCAN5A, ZNF264, ZNF141, MTND5P17, RP11-814E24.1, MDS2, P2RX5-TAX1BP3, ADAMTSL3, ST8SIA1, ZNF587, PSMG4, LRRC2, RP11-382D8.5, RP11-578F21.3, CCL5, RHD, ZNF506, ZNF558,
PROSER3, OPHN1, AC092933.4, ORAI2, SPIB, AC009060.1, INTU, PGBD4, WDR31, ZNF726, CNR2, NMNAT1, KIAA1328, HINFP, RNF125, RP11-229P13.2, ABCC9, BPHL, ZNF785, RP11-586D19.1, ZNF577, IGHVII-30-43, TCTN1, MORN3, KCNK6,
TSLIG3C, TRMT9B, ZNF557, ZPR1, NUGGC, PLA2G4C, ZNF333, MYOZ3, TEX9, ZNF546, DNAJC22, HLA-DQA1, ATXN3, SHOX, MROH7, AP1M1, CFLAR, REL, NIBAN3, TMEM266, STARD9, BCAS4, FTO, AC144838.2, PTCH2,
ADAM32, XKR9, RP11-111M22.2, MTND5P18, GRK4, MTND6P14, RP11-38O23.4, CNKSR3, RSKR, CCR4, ZNF66, CLNK, HAVCR2, KPNA5, RPS6KA5, SH2D3A, TSPAN10, SCD5, TCEANC2, EFCAB12, ZNF670-ZNF695, SFI1, AL354828.2, ONECUT3, FAM153CP,
SFTPB, ZC3H8, OLIG1, CT476828.21, CT476828.5, DAPK2, FAM228B, LSAMP, RP11-226E21.4, SERINC4, PNLIPRP1, AGO3, FUT2, SLC14A2, FSIP2, CCDC180, SERTAD4BP, RP1-34L19.1, RP5-1047A19.6, FNIP2, SCGB3A2, TAS2R4, BORCS8, MTMR12, ORC4,
MSH5, DPPA4, TAF8, MEFV, ZFP14, BCL2L14, C2orf92, RP11-613E4.5, NECTIN4-AS1, PDE12, NAV3, SPIRE2, RP11-75L1.2, NANOG, GFOD2, ZNF556, RBM28, ENTPD4, ZNF585B, TBC1D32, SLC4A1APP2, FGF13, PCSK7, KLHL6, BTBD19,
NTRK3, RP11-432M8.15, RP11-570L14.1, SLC17A7, MTND1P30, ICA1L, AL691477.1, GRIP2, SOD2, INGX, MGAT4C, RASSF4, GDPGP1, MTND1P20, GPC2, KCNG4, PCDHB1, GTF2IP13, MTND1P31, RP11-124L9.2, CYCSP53, KRT18P31, ARL5C, RP11-286N22.8, CLN3
